# ubiquitin-protein transferase activator activity

Organism: Candida dubliniensis CD36
Source: Gene Ontology annotations
Aspect: molecular function
Evidence codes: IEA electronic annotation

Binds to and increases the activity of a ubiquitin-protein transferase.

Genes annotated directly (3):
- CD36_84840 (uncharacterized protein): enables, IEA
- CDC20 (ubiquitin-protein transferase activating protein): enables, IEA
- CDH1 (Cdh1p): enables, IEA

Identifier: GO:0097027
Parent terms: is a enzyme activator activity; is a ubiquitin-protein transferase regulator activity
